Abnormal PR interval
Homo sapiens, Human Phenotype Ontology gene annotations

An anomaly of the PR interval, which is the portion of the ECG from the onset of the P wave to the beginning of the QRS complex. A normal PR interval in adults is 0.12-0.2 seconds.

Identifier: HP:0031593
Parent terms: is a Abnormal EKG
Child terms with annotated genes: Shortened PR interval (10); Prolonged PR interval (11)

Genes in whose patients this phenotype was looked for and not seen (1):
- GNB2 (G protein subunit beta 2): sick sinus syndrome 4 (OMIM:619464, 0/11)

Further genes annotated to more specific terms (20):
ALPK3, CACNA1S, CLCNKB, DOHH, DSG2, GAA, GABRA3, GNB5, GPD1L, KCNA5, KCNJ18, MT-CYB, MTFMT, NKX2-5, PRKAG2, SCN2B, SCN5A, SLC12A3, TLL1, TRPM4
